# adenohypophysis morphogenesis

Organism: Danio rerio
Source: ZFIN single-gene phenotypes, by affected structure or process
Aspect: biological process

The process in which the anatomical structures of the adenohypophysis are generated and organized. The adenohypophysis is the anterior part of the pituitary. It secretes a variety of hormones and its function is regulated by the hypothalamus.

Genes whose perturbation gives this phenotype (5):
- gli3 (GLI family zinc finger 3): (process quality) WT + MO1-gli3 + MO2-gli3 ZDB-PUB-081217-8
- gli2b (GLI family zinc finger 2b): (process quality) WT + MO3-gli2b ZDB-PUB-081217-8
- gli1 (GLI family zinc finger 1): (process quality) WT + MO1-gli1 ZDB-PUB-081217-8; (process quality) gli1<ts269/ts269> ZDB-PUB-081217-8
- fgf3 (fibroblast growth factor 3): (process quality) zf44Tg + MO1-fgf3 ZDB-PUB-080610-7; (process quality) zf113Tg; zf44Tg + MO1-fgf3 ZDB-PUB-080610-7
- gli2a (GLI family zinc finger 2a): (process quality) gli2a<ty17a/ty17a> ZDB-PUB-081217-8; (process quality) WT + MO1-gli2a ZDB-PUB-081217-8

Identifier: GO:0048855
Synonyms: adenophysis morphogenesis; anterior pituitary gland morphogenesis; anterior pituitary morphogenesis
Parent terms: is a anatomical structure morphogenesis; part of adenohypophysis development; part of hypophysis morphogenesis
Child terms with annotated genes: adenohypophysis formation (1)
